Organism: Mus musculus
Source: Gene Ontology annotations
Aspect: molecular function
Evidence codes: IBA biological aspect of ancestor; IEA electronic annotation; IPI physical interaction; ISO sequence orthology

Genes annotated directly (15):
- Gja1 (gap junction protein, alpha 1): enables, IPI with Src PMID:14699011
- Ceacam1 (CEA cell adhesion molecule 1): enables, IPI with Syk PMID:22496641; IBA; ISO
- Il1rap (interleukin 1 receptor accessory protein): enables, IPI with Ptprd (has input Ptprd) PMID:22357843
- Khdrbs1 (KH domain containing, RNA binding, signal transduction associated 1): enables, IPI with Fyn PMID:7799925; IEA; ISO
- Ceacam10 (CEA cell adhesion molecule 10): enables, IBA
- Trem2 (triggering receptor expressed on myeloid cells 2): enables, IPI with Tyrobp (occurs in microglial cell) PMID:29518356
- Nox4 (NADPH oxidase 4): enables, IPI with UniProtKB:P06241 (occurs in cardiac muscle cell; occurs in perinuclear region of cytoplasm; occurs in cardiac muscle cell; occurs in mitochondrion; occurs in cardiac muscle cell) PMID:27525436
- Dscam (DS cell adhesion molecule): enables, IPI with Ptk2 PMID:22685302; IPI with Fyn PMID:22685302
- Sh2b3 (SH2B adaptor protein 3): enables, IPI with Kit PMID:14612394
- Ceacam20 (CEA cell adhesion molecule 20): enables, IBA
- Gprc5b (G protein-coupled receptor, family C, group 5, member B): enables, IEA
- Dusp22 (dual specificity phosphatase 22): enables, IPI with Lck (occurs in T cell) PMID:24714587; IEA; ISO
- Bank1 (B cell scaffold protein with ankyrin repeats 1): enables, IBA; IEA; ISO
- Ceacam2 (CEA cell adhesion molecule 2): enables, IBA; ISO
- Psg22 (pregnancy-specific beta-1-glycoprotein 22): enables, IBA

Genes annotated directly: enables, IEA; ISO (13):
Acvr1, Blnk, Bmpr2, Cdh5, Epha4, Gp6, Gpx1, Hsp90aa1, Itgb1, Phyhip, Plcg2, Prr7, Trim6

Genes annotated directly: enables, ISO (21):
- Cass4 (Cas scaffolding protein family member 4)
- Cd247 (CD247 antigen)
- Cdh1 (cadherin 1)
- Cdh2 (cadherin 2)
- Clasp2 (CLIP associating protein 2)
- Ctnnd1 (catenin delta 1)
- Dusp3 (dual specificity phosphatase 3 (vaccinia virus phosphatase VH1-related))
- Fcer1g (Fc receptor, IgE, high affinity I, gamma polypeptide)
- Ghr (growth hormone receptor)
- Git1 (GIT ArfGAP 1)
- Grin2a (glutamate receptor, ionotropic, NMDA2A (epsilon 1))
- Grin2b (glutamate receptor, ionotropic, NMDA2B (epsilon 2))
- Grm5 (glutamate receptor, metabotropic 5)
- Jup (junction plakoglobin)
- Nedd9 (neural precursor cell expressed, developmentally down-regulated gene 9)
- Pten (phosphatase and tensin homolog)
- Ptpn22
- Rasa1 (RAS p21 protein activator 1)
- Sirpa (signal-regulatory protein alpha)
- Tjp2 (tight junction protein 2)
- Vim (vimentin)

Genes annotated directly: enables, ISO; IEA (6):
Cbl Cd4 Crk Csk Ptpn11 Rab8a

Further genes annotated to more specific terms (79):
- Acp4 (acid phosphatase 4)
- Alkal1 (ALK and LTK ligand 1)
- Alkal2 (ALK and LTK ligand 2)
- Angpt1 (angiopoietin 1)
- Angpt2 (angiopoietin 2)
- Angpt4 (angiopoietin 4)
- Anxa5 (annexin A5)
- Arhgef16 (Rho guanine nucleotide exchange factor 16)
- Artn (artemin)
- Cadm4 (cell adhesion molecule 4)
- Cblb (Cbl proto-oncogene b)
- Cblc (Cbl proto-oncogene c)
- Cd2 (CD2 antigen)
- Cpne3 (copine III)
- Crkl (Crk like proto-oncogene, adaptor protein)
- Dazap2 (DAZ associated protein 2)
- Dgkq
- Dnaja3 (DnaJ heat shock protein family (Hsp40) member A3)
- Dock4 (dedicator of cytokinesis 4)
- Dok2 (docking protein 2)
- Eif3a (eukaryotic translation initiation factor 3, subunit A)
- Elmo2 (engulfment and cell motility 2)
- Erbb2
- Fiz1 (Flt3 interacting zinc finger protein 1)
- Flt3l
- Fnta (farnesyltransferase, CAAX box, alpha)
- Frs2 (fibroblast growth factor receptor substrate 2)
- Frs3 (fibroblast growth factor receptor substrate 3)
- Gab2 (growth factor receptor bound protein 2-associated protein 2)
- Gas6 (growth arrest specific 6)
- Gdnf (glial cell line derived neurotrophic factor)
- Gfral (GDNF family receptor alpha like)
- Grb14 (growth factor receptor bound protein 14)
- Grb2 (growth factor receptor bound protein 2)
- Hyal2 (hyaluronoglucosaminidase 2)
- Irs1 (insulin receptor substrate 1)
- Irs2 (insulin receptor substrate 2)
- Irs4 (insulin receptor substrate 4)
- Itgax (integrin alpha X)
- Lrp4 (low density lipoprotein receptor-related protein 4)
- Map3k7
- Mst1 (macrophage stimulating 1 (hepatocyte growth factor-like))
- Myoc (myocilin)
- Nck1
- Nck2
- Nr3c1 (nuclear receptor subfamily 3, group C, member 1)
- Nrg1 (neuregulin 1)
- Nrtn (neurturin)
- Ntrk2
- Pcna (proliferating cell nuclear antigen)
- Pik3r1 (phosphoinositide-3-kinase regulatory subunit 1)
- Pik3r2 (phosphoinositide-3-kinase regulatory subunit 2)
- Pitpnm1 (phosphatidylinositol transfer protein, membrane-associated 1)
- Pitpnm2 (phosphatidylinositol transfer protein, membrane-associated 2)
- Pitpnm3 (PITPNM family member 3)
- Plcg1 (phospholipase C, gamma 1)
- Pspn (persephin)
- Ptpn1
- Ptpn14
- Ptpn2
- Ptprf
- Rack1
- Rasgrf1 (RAS protein-specific guanine nucleotide-releasing factor 1)
- Rnf41 (ring finger protein 41)
- Sh2b1 (SH2B adaptor protein 1)
- Sh2b2 (SH2B adaptor protein 2)
- Sh2d3c (SH2 domain containing 3C)
- Shc1 (src homology 2 domain-containing transforming protein C1)
- Shc2 (SHC (Src homology 2 domain containing) transforming protein 2)
- Shc3 (src homology 2 domain-containing transforming protein C3)
- Shc4 (SHC (Src homology 2 domain containing) family, member 4)
- Socs5 (suppressor of cytokine signaling 5)
- Stap1 (signal transducing adaptor family member 1)
- Tiam1 (T cell lymphoma invasion and metastasis 1)
- Tob1 (transducer of ErbB-2.1)
- Tradd (TNFRSF1A-associated via death domain)
- Trp53 (transformation related protein 53)
- Ywhag
- Zpr1 (ZPR1 zinc finger)

GO term: protein tyrosine kinase binding
Binding to protein tyrosine kinase.
Identifier: GO:1990782
Synonyms: tyrosine kinase binding
Parent terms: is a protein kinase binding
Child terms with annotated genes: receptor tyrosine kinase binding (85)
